# pseudoxanthoma elasticum

Organism: Homo sapiens
Source: Rat Genome Database disease ontology annotations
Evidence codes: EXP inferred from experiment; IAGP association of genotype and phenotype; IDA direct assay; IEP expression pattern; ISO sequence orthology; ISS sequence or structural similarity

A connective tissue disease that is characterized by the accumulation of deposits of calcium and other minerals in elastic fibers, which are a component of connective tissue, this can result in changes in the skin, eyes, cardiovascular system and gastrointestinal system.

Genes annotated directly (10):
- ABCC2 (ATP binding cassette subfamily C member 2): IAGP from ClinVar PMID:15870973
- ABCC6 (ATP binding cassette subfamily C member 6): EXP from CTD PMID:11880368; IAGP from ClinVar; IAGP from OMIM; 51 more | susceptibility, IAGP PMID:10835643
- CAT (catalase): onset, IAGP PMID:17693525
- ELN (elastin): IDA PMID:1936214; IEP PMID:7524808
- GPX1 (glutathione peroxidase 1): onset, IAGP PMID:17693525
- MMP2 (matrix metallopeptidase 2): IAGP PMID:20541540
- SOD2 (superoxide dismutase 2): onset, IAGP PMID:17693525
- VEGFA (vascular endothelial growth factor A): susceptibility, IAGP PMID:19483196
- XYLT1 (xylosyltransferase 1): EXP from CTD; IAGP from OMIM; IAGP from ClinVar PMID:25741868
- XYLT2 (xylosyltransferase 2): EXP from CTD PMID:16571645; IAGP from OMIM; IAGP from ClinVar PMID:25741868

Shown not to apply (1):
- ABCC6 : no association, IAGP PMID:16835894

Further genes annotated to more specific terms (1):
GGCX

Identifier: DOID:2738
Synonyms: Groenblad-Strandberg syndrome; Gronblad Strandberg Syndrome; Incomplete Pseudoxanthoma Elasticum; PXE
Parent terms: is a autosomal recessive disease; is a vascular hemostatic disease; is a connective tissue disease; is a Skin Abnormalities; is a Genetic Skin Diseases
Child terms with annotated genes: Pseudoxanthoma Elasticum-Like Disorder with Multiple Coagulation Factor Deficiency (1); Pseudoxanthoma Elasticum, Heterozygous (1)
